Organism: Rattus norvegicus
Source: miEAA, miRWalk GO mature

microRNAs (5):
rno-miR-128-3p rno-miR-132-3p rno-miR-146a-5p rno-miR-327 rno-miR-7a-5p

microRNA set: GO0007616 long term memory
